Organism: Mus musculus
Source: Enrichr library MGI Mammalian Phenotype 2017
Set type: genes associated with a phenotype

Genes (20):
Abl1, Apoe, B2m, Cd3e, Cyld, Gata3, Hax1, Igh-J, Ighm, Jak3, Klf13, Nfkb2, Nfkbia, Npy1r, Prkdc, Ptpn22, Spi1, Syk, Vav1, Vdr

Gene list: MP:0006387 abnormal T cell number
